Organism: Homo sapiens
Source: Gene Ontology annotations
Aspect: biological process
Evidence codes: IC inferred by curator; IDA direct assay; TAS traceable author statement

Genes annotated directly (5):
- IL12B (interleukin 12B): involved in, IDA PMID:19088061; IC PMID:20027291
- IL12A (interleukin 12A): involved in, IDA PMID:19088061
- HSPH1 (heat shock protein family H (Hsp110) member 1): involved in, TAS PMID:12952910
- IL23R (interleukin 23 receptor): involved in, TAS PMID:19088061
- IL23A (interleukin 23 subunit alpha): involved in, IDA PMID:19088061; IC PMID:20027291

Further genes annotated to more specific terms (4):
- IL12RB1 (interleukin 12 receptor subunit beta 1)
- IL12RB2 (interleukin 12 receptor subunit beta 2)
- RASAL3 (RAS protein activator like 3)
- IL18 (interleukin 18)

GO term: positive regulation of NK T cell activation
Any process that activates or increases the frequency, rate or extent of natural killer T cell activation.
Identifier: GO:0051135
Synonyms: positive regulation of natural killer T cell activation; positive regulation of natural T cell activation; positive regulation of NK T lymphocyte activation; positive regulation of NK T-cell activation; positive regulation of NK T-lymphocyte activation; positive regulation of NKT cell activation
Parent terms: is a positive regulation of alpha-beta T cell activation; is a regulation of NK T cell activation
Regulates: positively regulates NK T cell activation
Child terms with annotated genes: positive regulation of NK T cell proliferation (8)
